CRX
Homo sapiens, Harmonizome dataset Pathway Commons Protein-Protein Interactions

cone-rod homeobox. The protein encoded by this gene is a photoreceptor-specific transcription factor which plays a role in the differentiation of photoreceptor cells. This homeodomain protein is necessary for the maintenance of normal cone and rod function. Mutations in this gene are associated with photoreceptor degeneration, Leber congenital amaurosis type III and the autosomal dominant cone-rod dystrophy 2. Several alternatively spliced transcript variants of this gene have been described, but the full-length nature of some variants has not been determined. [provided by RefSeq, Jul 2008] (NCBI Entrez Gene Database, 1406)

Link: http://www.ncbi.nlm.nih.gov/gene/1406
Set type: interacting protein
Association: protein-protein associations from low-throughput or high-throughput protein-protein interaction data
Measurement: association by data aggregation

Genes (20):
- PRKCI (protein kinase C iota)
- MDFI (MyoD family inhibitor)
- PRKAB2 (protein kinase AMP-activated non-catalytic subunit beta 2)
- KAT2A (lysine acetyltransferase 2A)
- PDC (phosducin)
- NPAS2 (neuronal PAS domain protein 2)
- CREBBP (CREB binding lysine acetyltransferase)
- RBFOX1 (RNA binding fox-1 homolog 1)
- BANF1 (barrier to autointegration nuclear assembly factor 1)
- PRKN (parkin RBR E3 ubiquitin protein ligase)
- ATXN7 (ataxin 7)
- SP1 (Sp1 transcription factor)
- NR2E3 (nuclear receptor subfamily 2 group E member 3)
- RAX2 (retina and anterior neural fold homeobox 2)
- SP3 (Sp3 transcription factor)
- M1AP (meiosis 1 associated protein)
- IPO13 (importin 13)
- SP4 (Sp4 transcription factor)
- EP300 (EP300 lysine acetyltransferase)
- NRL (neural retina leucine zipper)
